Organism: Gallus gallus
Source: Gene Ontology annotations
Aspect: biological process
Evidence codes: IBA biological aspect of ancestor; IEA electronic annotation

Genes annotated directly (1):
- RFT1 (RFT1 homolog): involved in, IBA; IEA

GO term: glycolipid translocation
The translocation, or flipping, of glycolipid molecules from one monolayer of a membrane bilayer to the opposite monolayer.
Identifier: GO:0034203
Parent terms: is a lipid translocation; is a glycolipid transport
